cytosolic ribosome assembly (GO:0042256)
Mus musculus, miEAA, GO Annotations indirect mature

microRNAs (8):
- mmu-miR-124-3p
- mmu-miR-125b-2-3p
- mmu-miR-149-5p
- mmu-miR-224-5p
- mmu-miR-3065-5p
- mmu-miR-3473d
- mmu-miR-375-3p
- mmu-miR-674-5p
